Transcription factor: ZNF543 (zinc finger protein 543)
Species: Homo sapiens
Database: ChEA3 tissue library, lymphatic
Content: genes co-expressed with the factor in samples of this tissue

Co-expressed genes (300):
RP11-308D16.2, RP11-849H4.2, LHX4, KRT8P46, DNAI4, RP11-507M3.1, RP11-428G5.7, NUCLEOLINP1, CH17-60O17.11, IGHVII-44-2D, CLDN20, HMGB1P14, HNRNPA3P15, CCDC62, CEP192, KRT8P34, PRMT8, RBMY2FP, FTLP10, RP1-37M3.8, RP11-383J24.2, ATP5MGL, FAM221B, ENPP7P8, RP11-167N24.3,
RP11-386I23.1, SUN3, RPL23AP35, RP11-668G10.2, PSMD10P1, ZCCHC7, RPS20P15, OR8S1, CTDSPL2, HMGN1P36, DTNB, TMED11P, TMPPE, RP11-406H23.5, TDRD12, ZNF562, PPM1D, FOXI3, OR52U1P, RBBP8P1, OR7A17, HNRNPA1P3, TRAJ17, RP11-30L15.4, RP11-545M17.2,
TUBB4BP2, TRAJ10, TRAJ4, RP11-829H16.5, CARINH, NONOP2, MTND4P23, ZNF284, ZG16, RP11-718B12.5, PXT1, PNLIPP1, RP1-27O5.3, GSTT4, ARFGEF2, AANAT, CHMP1B2P, ARHGAP19-SLIT1, MAPK6P3, ZNF92, RP11-883G10.1, UPF3AP3, PPIEL, RPL34P6, LTV1P1,
AGGF1P8, RP11-573M3.3, MKI67P1, RP11-267N12.2, TPM4P1, RP11-401N16.2, ZNF180, PIWIL2, RP11-544M22.3, SDHDP2, CTD-2349B8.1, IGKV1D-16, RPS15AP10, NDUFA8P1, RP11-807E13.2, KLF3P1, CTHRC1P1, AC016894.1, RP11-378G13.2, RP11-109M19.4, NDUFB5P1, RP11-383F6.1, MIPEPP1, EIF2S2P5, RP4-673D20.5,
AC013267.1, RP11-96O20.4, P2RX3, RPL26P35, CTB-10G5.1, RP4-604A21.1, POU5F1P6, RP11-142L1.3, TBX4, MGAT4EP, AC062016.2, AC006195.2, TRAJ30, MEGF11, CYCSP32, IZUMO2, AP000662.9, RP5-1073F15.1, MTNR1B, NSRP1P1, RP11-491H9.4, PANO1, CLN8, GS1-124K5.10, CTBP2P4,
PABPC1P1, IFNA5, RPS3P2, RP11-212D19.5, CTD-3116E22.6, RP11-417N10.5, MYL12BP2, RP11-483G21.3, TM4SF20, ART1, AP001258.5, MTOR, RP3-391O22.3, CTC-512J12.7, SMTNL1, BNIP3P27, CTBP2P6, STX8P1, CYCSP55, NDUFB8P2, RP11-708L7.9, AC063976.7, RPS4XP14, AL590762.11, AC010522.1,
PRSS40A, RP11-588L15.1, RP4-631H13.6, RP11-428L21.2, PTH2R, SNRPGP4, EBAG9P1, RP1-223H12.5, ZNF681, HNRNPA1P53, GDPD4, MTND3P1, ZIK1P1, VRTN, RPL7P41, CEACAM22P, HYKK, ZNF445, AL132640.1, RP5-867C24.1, CTD-2623N2.3, AMD1P4, PLSCR2, USP9YP3, FAM197Y6,
RP11-368M16.3, APOBEC3F, RP11-114G11.3, CTC-308K20.4, MAGEA10, RP11-77K12.7, OR7E128P, GAPDHP62, RP11-300D11.3, SMIM31, RP11-322D14.1, RP11-684B2.3, ZNF519P4, CTD-2262B20.1, RP11-792A8.3, RP11-46H11.2, RP11-364B6.2, SRSF12, AL645728.1, ZNF490, ZNF141, PPP1R27, CLN6, UBE2CP2, RP5-1000K24.2,
RP11-423E7.1, CHST10, AC074019.2, CA6, RP3-342P20.2, SLC5A5, FAM228A, RP11-182I10.1, RPL7AP10, AL356289.1, AC011742.3, SLC60A1, GPR25, TRAJ8, CYP2B7P, ZNF157, RP11-314N13.10, SDE2, RP11-420K14.3, YWHAQP5, RP11-1109M24.14, BCLAF1P2, AL355480.2, CHRNB3, RHOT1,
ALOX12P1, DUSP28, SLC18A1, PABPC1P3, KIF6, BNIP3P28, MYL7, RP5-837O21.2, RP11-15P13.1, RPS17P5, DPPA3, PABPC1L2A, TMPRSS11BNL, OPRM1, RP3-468K18.6, IGKV1D-27, HYAL4, CTB-20D2.1, IGKV3D-20, AL353662.1, RP11-77H9.1, ZNF416, FRMD7, ZFP69B, RNF223,
ASB14, ARHGAP42P5, SEC22A, NUBP1, RP11-712B9.6, KRT18P59, RP11-307A17.2, RP11-478C6.4, MCHR2, AC005176.2, HTR1DP1, ZNF85, SLC14A2, FAM197Y2, OFCC1, RP13-130D24.1, SLC19A4P, RPL12P18, FBXW10B, RGS17P1, AK3P3, FOXL2NB, AC079248.1, EDRF1, PAIP1P1,
ECT2L, RP11-266I3.1, AARD, AC025335.1, TRAJ3, ZNF430, PSEN1, SMARCE1P1, KLC3, AMT, NECAP1, RPL32P3, SETP6, RP11-176H8.1, PLEKHD1, LRRD1, RP11-570L14.1, EIF4A2P2, FARP2, AGBL4, CDH10, HSF5, FAM197Y8, RPL35P2, AL596220.1
